Disease: myofibrillar myopathy 6
Species: Rattus norvegicus
Database: Rat Genome Database disease ontology annotations
Description: A myofibrillar myopathy that is characterized by onset in the first decade of progressive generalized and proximal muscle weakness, respiratory insufficiency, cardiomyopathy, and skeletal deformities related to muscle weakness and that has material basis in heterozygous mutation in the BAG3 gene on chromosome 10q26.
Identifier: DOID:0080097
Synonyms: BAG3-related myofibrillar myopathy; MFM6
Parent terms: is a autosomal dominant disease; is a myofibrillar myopathy
Evidence codes: ISO sequence orthology

Genes annotated directly (1):
- Bag3 (BAG cochaperone 3): ISO from OMIM; ISO from ClinVar PMID:16199547; ISO from ClinVar PMID:17576681
